Organism: Homo sapiens
Source: ChEA3, GTEx co-expression library
Content: the 300 genes whose expression follows the factor's most closely across GTEx samples

Co-expressed genes (300):
CNTNAP4, SLAIN1, MVB12B, UGT8, NKAIN2, TMEM151A, GPR62, MOBP, LINC01445, PAQR6, MOG, PACC1, MAG, SEPTIN8, DPYSL5, FEZ1, HAPLN2, ERMN, CHADL, GJC2, NKX6-2, MBP, SYNJ2, AGPAT4, PLEKHB1,
PLP1, LINC00609, CLDND1, PAQR4, APLP1, CARNS1, TMEM144, TBC1D12, PACS2, LINC01877, ANLN, LLGL1, GPR37, CNTN2, BCAS1, TMEM278, LRRC63, LHPP, LINC01630, PEX5L, SLC5A11, NIPA1, MARCKSL1, CDK18, LINC03122,
MAP7, FMNL2, FA2H, FAHD2CP, LINC01102, ENOPH1, NACAD, LINC01549, STMN4, KLHL32, DBNDD2, ST18, KIF6, CNP, PKP4, RAPGEF5, LMCD1-AS1, PAQR8, BDNF-AS, SIRT2, C10orf90, LANCL1, LINC00323, DTNB, GFAP,
CMTM5, MTURN, S100B, SPOCK3, CNDP1, PEA15, KCNJ10, C12orf76, ADARB2, MAP6D1, GAL3ST1, SNORC, TP53INP2, C22orf46P, SEMA4D, FNTB, PRRG1, TTYH2, PRR18, RNF220, TMTC4, SEC14L5, DSCAML1, SLC44A1, GDF1,
MTMR10, TMEM235, TBCB, PSRC1, TRAK2, LINC02226, PAAF1, C18orf32, LINC00639, PIP4K2A, ZNF536, ABCA2, TRIM2, SHTN1, ADARB2-AS1, TUBA1A, PDE6B, OLIG1, CLIP2, RFTN2, RASSF2, KCNQ1DN, GPM6B, FGFR2, LINC01103,
NTM-AS1, TMEFF1, MEGF10, HOXD1, KLK6, SAP18, COLGALT2, GMFB, TMEM229A, SVIP, SOX8, ARHGAP22, OLIG2, DOHH, LINC01978, NIFK-AS1, ROM1, SLCO1A2, SLC48A1, FAM222A, ZFYVE16, QDPR, CPEB1-AS1, C1orf122, ANKRD40,
POU3F3, TRIM41, JAKMIP3, B3GAT1, PHACTR3, FGF1, ZCCHC17, FAM181B, SEPTIN4, FAM171A1, CA14, LGI3, MMD2, EDIL3, HDAC2-AS2, MDGA2, ATG4C, ZDHHC14, ZNF664, TSR2, ADORA1, EVI2A, DYNC1LI2, QKI, GPRC5B,
CTNNA3, ASPHD1, GOLGA7, DNAJB2, OR2L13, PXK, TCEAL7, MTCL3, SCD5, AMER2, OMG, CDK2AP1, SH3GL3, SLC35A5, LINC01310, PCDH9, CERCAM, CPB2-AS1, PTPRD, RBM11, TULP4, HIPK2, FRMD5, PAIP2B, LINC01608,
RAB11FIP4, NICOL1, PHYHIPL, ROGDI, PMP2, GET1, NIPAL3, HDHD2, TMC7, RNF13, LINC00320, PRTFDC1, TF, COL9A2, OR9A2, MYRF, RNF141, CADM4, MTSS2, FSD1L, FAM124A, LRRC8D, ANKS1B, VXN, IGIP,
ZCRB1, LINC01315, PCYT1B, CCDC13-AS1, ARL8A, ELOVL2, HCN2, RAP1GDS1, POU3F2, FBXO2, TSC22D4, TRAM1L1, MPP2, CORO2B, VSTM2B, LDLRAD4, PHLPP1, CDH20, FAM168A, SLC24A2, LINC00237, MAP4K4, CASC2, CNTNAP2, SYT9,
GPR151, ACBD5, SGK3, MAPRE2, GRID1, OR2L2, LINC02473, SCOC, PAFAH1B2, SERINC1, C21orf91, ENPP6, DNER, MAP4, DNAJC6, DENND5A, HCG23, DPYSL2, RAP2A, MYH15, UBL3, FAM219A, GNAZ, CPEB1, SPAG16,
ZEB2, PSMD10, LUZP2, GDF11, NPAS3, CCDC88A, MOB3B, DBX2, CCP110, NLGN3, PAPSS1, SPAST, LPAR1, HEPACAM, PLPPR1, MTMR7, CENPB, PSG8-AS1, WDFY3-AS2, ADAP1, NALCN, CDK19, POLR2F, ENPP2, LINC00940

Transcription factor: NKX22
